PAX9 (paired box 9)
Homo sapiens, TransmiR v3, ChIP-seq

Level 1: binding at a predicted promoter (4):
- hsa-mir-3130-2
- hsa-mir-4778
- hsa-mir-1269a
- hsa-mir-12136
